Organism: Homo sapiens
Source: Harmonizome dataset Pathway Commons Protein-Protein Interactions
Set type: interacting protein
Association: protein-protein associations from low-throughput or high-throughput protein-protein interaction data
Measurement: association by data aggregation

Genes (665):
LEF1, RB1, NUMA1, H4C6, NCAPD3, TXNDC5, TSSK6, SMC3, BACH2, EYA1, CPS1, DDX18, TOP2B, ACTA2, PTGES2, STXBP5, PCBP2, PALB2, BTF3, RPL7, APBB1, PYGO1, ESR1, TERF2IP, KAT5,
UBC, CHUK, ZNF512B, KIF2C, SCN1A, CUL4A, ALYREF, ANKRD18A, TDP1, KCTD3, SSBP1, P4HA2, HNRNPR, SAP30BP, RPL21, RPS4X, POLH, EPPK1, ACACA, BRCA2, RPS9, RAN, TUBB4B, THRAP3, ARHGEF4,
RPS27A, CPNE8, H3-4, SRPK2, ACTR5, H2BC21, MKI67, PARP2, H1-10, PIK3C2A, POF1B, P3H1, RPL6, HSPA7, LEO1, HSPA1B, KARS1, CTTN, DGKE, STAT1, SERPINB4, S100A8, PSMB4, SPTAN1, RAD51,
VCP, SRSF1, ENO1, TOR1B, OTUB1, PIK3R2, NAXE, ELAVL1, TP53I3, KMT5A, USP24, FUS, CENPF, PARP1, PRDX6, ARHGEF6, TXNDC12, KHDRBS1, DDX3Y, RBM14, NLRP2, KIF3A, BRCA1, H2AC25, ROCK1,
TAF1, ANXA6, EEF1A1, EIF2AK4, RMDN1, SF3B1, EXOSC10, CDK3, MYL6, P4HB, RANGAP1, PRKCSH, EGFR, TOP1, DDX21, ATAD3A, EMD, G3BP1, TCF7L1, HACD3, BAZ1B, HNRNPA2B1, RPS20, STK38L, TP53BP1,
ACTG1, RPL29, RPL35A, PPP2CA, ANXA2, SUMO3, MYH3, PPIA, MYLK2, TGIF2LY, RPS18, YWHAG, DHX15, CLTB, BRD1, EZH2, FLNA, DNAH3, NUCLEOLIN, ARHGAP32, DDX54, NHEJ1, PHF14, DMD, KRT18,
CDK7, ACTB, EHMT2, HSD17B10, RALY, MSN, NBN, CHD1L, PDIA6, RNF8, TTN, TUBB3, INO80, CSN2, TIAM2, HNRNPDL, SAG, PDE4D, BOLA2, BMI1, FOXO3, EIF3I, TPT1, MASP1, ACTBL2,
RPL17, TF, H2AC19, RPS26, UBE2M, VPS35, BIRC5, RBM39, RPL36, RPS6KA3, H1-6, ARHGAP17, UIMC1, S100A9, CALM1, MAPK11, SSRP1, THEM6, FKBP10, RPS23, TUBA4A, SPIN1, ARID4B, KRT8, ZYX,
ARHGEF12, TAGLN2, YWHAH, CDK13, LRP11, EHMT1, NPM1, PIAS2, TMPO, MYBBP1A, HEXA, CDK4, DDX27, LMNA, PRDX3, RPS16, PDCD6, CBL, CUL3, RPS19, MDC1, WRN, NCAPG2, TUBB, HSPA8,
RPA3, STK38, HSP90B1, SF3B2, DCLRE1C, LGALS3BP, BARD1, PELP1, EWSR1, PPM1A, RDX, PAK5, H3C2, NONO, RPS15A, PKM, HSPA9, ZRANB2, MAP3K14, PLEC, SEC61B, TP53, RPL10, HARS1, SAP30L,
MPRIP, CHEK2, SRRM1, MAX, H2BC3, RUVBL1, SF3B3, SNRPD2, ERCC4, RPS7, GSN, HNRNPAB, HDAC2, YES1, RPS13, XRCC5, CLTC, BANK1, ATF2, AIFM1, POFUT1, EIF2A, SUPT5H, DDX3X, RPL36AL,
LDHB, SRSF3, CSNK2A1, S100A4, TRAP1, BCLAF1, YWHAE, IGF2BP1, MYOCD, PLOD1, RGS3, KAT2B, RPS3A, RPL13, MYH7, ARHGAP21, TOP2A, HNRNPK, DNMT1, TRIM28, YWHAQ, MAP3K1, H1-0, RPL37A, PSMB3,
H2BC17, VAT1, MCPH1, POTEKP, RCC1, H2AC13, AP2B1, AKAP8, NOP10, TMOD3, ASH2L, CFL1, BCL9L, TFRC, BAZ2A, SRRM2, H1-2, USP42, H2AC21, PLA1A, HDAC1, RPL10A, PPP1R12A, EIF2S2, A2M,
RPL28, POLR1C, CALR, GNL3, ABHD10, RPL5, CUL5, RPN2, CEP250, MAP3K7, MAPKAPK3, HSPA1L, HSP90AB1, ERH, AIRE, NOP56, DES, PBK, SAP18, MYH9, RBBP8, KTN1, EMG1, CMBL, MYL12A,
RAD17, RPL11, JUP, RNF2, ARPC5, MAPK14, RPS3, ACTN2, CBX1, CAPRIN1, RPL30, RNF168, RRP1B, CAMK2D, U2SURP, PYGO2, YWHAZ, TUBA1C, CUL2, TPM1, PRMT5, SMARCA2, ACTN3, MAPKAPK2, SMC1A,
HNRNPH3, RPL27A, YBX1, POLR1G, SSB, TSC2, UBA52, RPL35, H2BC7, SUDS3, ARR3, VASP, HSPA5, EPB41L3, HIBCH, TCF7, TERF2, H2BC14, PGAM5, H3-3A, SRSF7, RRP12, NACA, RBMX, SIN3B,
CTNNB1, MYC, SIN3A, HNRNPA1L2, MYO1B, CCT5, KAT2A, MYH13, DHRS2, HNRNPD, UBTF, SLC25A5, SCYL2, PCNA, GAPDH, EIF4A1, LGALS7B, RAD51C, VPS13D, USP17L2, EED, RPL36A, ARRB2, DNMT3B, NCAPH2,
HSP90AA1, RBM10, NEDD8, NSUN2, SAP30, DPY30, H2BC12, PDIA4, SOD2, MAPK8, EXO1, EIF4B, H1-1, RAB11B, RPL22, CCND1, ERO1A, HP1BP3, EEF1B2, TEX15, KMT2D, FANCD2, RPL14, RPL12, CBX2,
CAPN1, ARHGEF11, PPP4C, MACROH2A1, PRP4K, VIM, MSI2, MEN1, EYA3, SPIN3, H2AC20, DEK, RPLP1, PPM1G, PML, HNRNPF, S100A7, CENPA, PRDM9, TUBA3C, RSL1D1, MOB1A, PABPC1, HDLBP, LIMA1,
XPC, MYL3, EIF3L, TARS1, RPN1, H2AZ1, MYL6B, RRP8, CLTA, RPS17, GTPBP4, MYH11, TAF5L, CSNK1A1L, HYOU1, PPM1B, PPM1D, PIAS1, MORF4L1, RPL15, GLB1, CBX5, UBB, PRDX4, MND1,
NGFR, RPL23, CALD1, UBE2N, ANXA5, RPS11, RPL27, UBD, ALDOA, KDM6B, ACTA1, KAT8, DDB1, BLM, NAE1, RPS14, NOLC1, RPS10, ATR, TKT, CACNA1S, PAPPA, E2F1, RPA2, XRCC6,
YWHAB, KPNB1, SLC25A6, AP2A1, H1-3, RPS8, EEF1A2, RPL31, ERP29, DGKZ, POLR2E, CUL1, RPL18A, SYNCRIP, TRRAP, ACTC1, TOPORS, SMARCA5, POLR1A, PHKA2, RBBP5, BCL9, TCF7L2, WEE1, DHX30,
TRIP12, MAPK1, PPP1CA, POLR1E, AFDN, PAXIP1, SNRPD1, TAF1C, SAP130, RBBP4, DKC1, EEF2, TOR1A, SUZ12, RPL4, PRKDC, SIRT1, RPA1, HNRNPC, RPL19, MIDEAS, HNRNPA3, CUL4B, SMARCA4, CLU,
GANAB, DDX5, RPL13A, INA, RPL18, PTCH2, TMX1, CTSD, RPL8, RPL24, PRPF3, CPNE1, CTNNA1, WDR18, RPL26, NAT10, POLR2A, NABP2, U2AF2, GCN1, SUPT16H, MRE11, HNRNPA1, HSPA6, DMAP1,
RPL7A, SRSF5, ANXA4, SRSF2, RBBP7, RAB11FIP5, APLP1, RPS2, DGKH, TCOF1, SFN, H3C15, SUMF2, H2BC5, HNRNPU, BSN, MCM5, TAB1, SIRT7, QARS, HAT1, CCNB1, WDR77, PSMC3IP, FASN,
NCCRP1, MYH2, HTATSF1, STK4, AP2A2, SUV39H1, MCM4, MATR3, PPP2R1A, MYO1C, RPLP2, HNRNPH1, ARRB1, PTPA, HNRNPM, SFPQ, DGKG, ATP5F1A, RPLP0, KRT17, NDUFS1, RPS6, COPG1, RPL3, COPRS,
PEF1, PGK1, XRCC1, TECR, FTSJ3, AP3B2, TUBB2A, DHX9, DDX17, CDK1, ILF2, ATM, ALG9, RAD50, PTCD3

Gene set: H2AFX
H2A histone family, member X. Histones are basic nuclear proteins that are responsible for the nucleosome structure of the chromosomal fiber in eukaryotes. Two molecules of each of the four core histones (H2A, H2B, H3, and H4) form an octamer, around which approximately 146 bp of DNA is wrapped in repeating units, called nucleosomes. The linker histone, H1, interacts with linker DNA between nucleosomes and functions in the compaction of chromatin into higher order structures. This gene encodes a member of the histone H2A family, and generates two transcripts through the use of the conserved stem-loop termination motif, and the polyA addition motif. [provided by RefSeq, Jul 2008] (NCBI Entrez Gene Database, 3014)
Link: http://www.ncbi.nlm.nih.gov/gene/3014
